# developmental disorder of mental health

Organism: Rattus norvegicus
Source: Alliance of Genome Resources disease annotations
Further genes annotated only to more specific terms: 1242
Evidence codes: IEA electronic annotation

A disease of mental health that occur during a child's developmental period between birth and age 18 resulting in retarding of the child's psychological or physical development.

Associated genes (44):
- Ash1l (ASH1 like histone lysine methyltransferase): implicated via orthology, IEA based on ash1 (Dme)
- Capza2 (capping actin protein of muscle Z-line subunit alpha 2): implicated via orthology, IEA based on CAPZA2 (Hsa)
- Dab2ip (DAB2 interacting protein): implicated via orthology, IEA based on raskol (Dme)
- Dlg1 (discs large MAGUK scaffold protein 1): implicated via orthology, IEA based on dlg1 (Dme)
- Dlg2 (discs large MAGUK scaffold protein 2): implicated via orthology, IEA based on dlg1 (Dme)
- Dlg3 (discs large MAGUK scaffold protein 3): implicated via orthology, IEA based on dlg1 (Dme)
- Dlg4 (discs large MAGUK scaffold protein 4): implicated via orthology, IEA based on dlg1 (Dme)
- Ep400 (E1A binding protein p400): implicated via orthology, IEA based on dom (Dme)
- Exosc4 (exosome component 4): implicated via orthology, IEA based on SKI6 (Sce)
- Gabrb1 (gamma-aminobutyric acid type A receptor subunit beta1): implicated via orthology, IEA based on Lcch3 (Dme)
- Gabrb2 (gamma-aminobutyric acid type A receptor subunit beta 2): implicated via orthology, IEA based on Lcch3 (Dme)
- Gabrb3 (gamma-aminobutyric acid type A receptor subunit beta 3): implicated via orthology, IEA based on Lcch3 (Dme)
- Gabrq (gamma-aminobutyric acid type A receptor subunit theta): implicated via orthology, IEA based on Lcch3 (Dme)
- Gigyf1 (GRB10 interacting GYF protein 1): implicated via orthology, IEA based on Gyf (Dme)
- Gigyf2 (GRB10 interacting GYF protein 2): implicated via orthology, IEA based on Gyf (Dme)
- Grin2a (glutamate ionotropic receptor NMDA type subunit 2A): implicated via orthology, IEA based on Nmdar2 (Dme)
- Grin2b (glutamate ionotropic receptor NMDA type subunit 2B): implicated via orthology, IEA based on Nmdar2 (Dme)
- Grin2c (glutamate ionotropic receptor NMDA type subunit 2C): implicated via orthology, IEA based on Nmdar2 (Dme)
- Grin2d (glutamate ionotropic receptor NMDA type subunit 2D): implicated via orthology, IEA based on Nmdar2 (Dme)
- Naa15 (N(alpha)-acetyltransferase 15, NatA auxiliary subunit): implicated via orthology, IEA based on Naa15-16 (Dme)
- Naa16 (N(alpha)-acetyltransferase 16, NatA auxiliary subunit): implicated via orthology, IEA based on Naa15-16 (Dme)
- Nckap1 (NCK-associated protein 1): implicated via orthology, IEA based on Hem (Dme)
- Nckap1l (NCK associated protein 1 like): implicated via orthology, IEA based on Hem (Dme)
- Ncor2 (nuclear receptor co-repressor 2): implicated via orthology, IEA based on Smr (Dme)
- Ndufs7 (NADH:ubiquinone oxidoreductase core subunit S7): implicated via orthology, IEA based on NDUFS7 (Hsa)
- Pard3 (par-3 family cell polarity regulator): implicated via orthology, IEA based on baz (Dme)
- Pard3b (par-3 family cell polarity regulator beta): implicated via orthology, IEA based on baz (Dme)
- Plxnb1 (plexin B1): implicated via orthology, IEA based on PlexB (Dme)
- Plxnb2 (plexin B2): implicated via orthology, IEA based on PlexB (Dme)
- Plxnb3 (plexin B3): implicated via orthology, IEA based on PlexB (Dme)
- Plxnd1 (plexin D1): implicated via orthology, IEA based on PlexB (Dme)
- Rasal2 (RAS protein activator like 2): implicated via orthology, IEA based on raskol (Dme)
- Rasal3 (RAS protein activator like 3): implicated via orthology, IEA based on raskol (Dme)
- Ring1 (ring finger protein 1): implicated via orthology, IEA based on spat-3 (Cel)
- Rnf2 (ring finger protein 2): implicated via orthology, IEA based on spat-3 (Cel)
- Runx3 (RUNX family transcription factor 3): implicated via orthology, IEA based on RUNX3 (Hsa)
- Sin3a (SIN3 transcription regulator family member A): implicated via orthology, IEA based on Sin3A (Dme)
- Sin3b (SIN3 transcription regulator family member B): implicated via orthology, IEA based on Sin3A (Dme)
- Srcap (Snf2-related CREBBP activator protein): implicated via orthology, IEA based on dom (Dme)
- Syngap1 (synaptic Ras GTPase activating protein 1): implicated via orthology, IEA based on raskol (Dme)
- Tacr1 (tachykinin receptor 1): implicated via orthology, IEA based on TACR1 (Hsa)
- Tcf12 (transcription factor 12): implicated via orthology, IEA based on da (Dme)
- Tcf3 (transcription factor 3): implicated via orthology, IEA based on da (Dme)
- Tcf4 (transcription factor 4): implicated via orthology, IEA based on da (Dme)

Identifier: DOID:0060037
Parent terms: is a disease of mental health
Child terms with annotated genes: specific developmental disorder (1100); pervasive developmental disorder (308)
